vitellarium
Drosophila melanogaster, FlyBase phenotype annotations (phenotypic class, or the anatomical structure affected)

Ovariole excluding the germarium.

Identifier: FBbt:00004900
Parent terms: is a female-specific anatomical entity; is a multicellular structure; part of ovariole

Genes whose perturbation gives this phenotype (3):
- egl (egalitarian): egl<5> PMID:7835153; egl<4> PMID:7835153; egl<2> PMID:7835153; 1 more
- stl (stall): stl<8-1204>
- fs(3)HO5A (female sterile (3) HO5A): fs(3)HO5A<1>
